hypertrophic cardiomyopathy 9
Homo sapiens, GenCC gene-disease validity submissions

Identifier: MONDO:0013412

Genes (1):
- TTN (titin): limited (autosomal dominant, Labcorp Genetics (formerly Invitae)) PMID:10462489 PMID:19608031
